Gene list: hsa-miR-3619-3p
Species: Homo sapiens
Database: Harmonizome dataset TargetScan Predicted Nonconserved microRNA Targets
Link: http://www.targetscan.org/cgi-bin/targetscan/vert_70/targetscan.cgi?mirg=hsa-miR-3619-3p
Set type: microRNA
Association: target gene-microRNA associations predicted using nonconserved miRNA seed sequences
Measurement: association by computational motif search

Genes (210):
CYP4F3 ZCCHC4 JHY CASP10 FHDC1 MARCHF9 C10orf90 KRT19 PADI2 CRB1 KCND1 EPM2AIP1 RSPO3 RFC5 BRWD1 DSCC1 KNG1 PSMA8 MYO3B ARHGAP19 MCHR2 MPZL2 NT5C2 CD44 LMNTD1
HECTD2 SOCS6 PRMT2 PSG1 PAK1 AKR1C4 TBC1D23 ABCD2 SYNPO2 CD5 RNF182 ZNF732 ARL6IP5 RSPH4A CDSN CLRN1 SLC36A1 TRIM44 SMDT1 CORO7 CDC23 ITGAV RIPK1 TMEM260 C3orf38
ZNF507 CRIP3 CLLU1 TRPA1 SNX9 ARHGAP5 CD200R1L HSPB2 HDAC9 A4GNT FRY KLHL15 INA PROM1 ASB8 INHBE PUDP SLC6A5 BPIFC DOK2 TRIM4 SLC39A9 SMURF1 TRIM55 GSG1L
PEPD ZNF469 WT1 RUNDC3B SACK1A ZFP28 ARHGEF26 POLR3A SLAIN1 ALKBH1 TEX15 RRM2 SCD5 LYSMD3 SLC2A13 HHIPL1 GXYLT1 PTGR3 TLR7 RNF180 RRM1 RNF14 UBASH3A TLR5 EIF1AD
SPART TC2N IRS2 RAB36 DCAF4L1 SERPINI1 CA8 TMEM185A STAM2 DIRAS2 FGF1 KSR2 EP400 KLHL35 OTUB1 HMG20A PIEZO2 CEP44 TLR8 SPIN1 CNOT6 SLA2 TCF20 C18orf63 ERGIC1
TNFRSF10D KREMEN2 BLOC1S5 TMEM222 C5orf24 PERP AP1AR MAN1A2 PCDHB7 C11orf68 MCM9 PPP1R3C ADAT2 RAF1 TMEM165 CS PCDHA6 PCDHA1 FCGR2B USP45 PCDHA8 PCDHA7 PCDHA9 PCDHA5 PCDHA4
CASKIN1 TATDN2 PCDHA3 PCDHA2 CSF2RB PCDHA12 PCDHA11 SDE2 PCDHA10 PCDHA13 PCDHAC1 PCDHAC2 CLINT1 GBP4 LYAR MXI1 NAA50 ANO4 FMO2 SLC38A7 CHRNA2 CNTN5 VCF2 SREBF2 WDR5B
ITK PGM3 TRPC6 MBLAC2 RYR3 VAPA MAP6 ARL1 IFFO1 VMA12 COMMD9 RGS2 KRT8 VPS36 TMEM168 CASK LSM14A PABIR2 SEC63 MCM6 PRR19 TMEM40 ACOT13 TTBK2 RNF146
REST LIAT1 NSA2 FCGR2A SYNGR3 IGF1 KCNE3 TICRR SMIM12 UBXN10
